Kinase: WEE1 (WEE1 G2 checkpoint kinase)
Species: Homo sapiens
Database: KEA3, PhosD.All library
Content: substrates predicted by PhosD

Predicted substrates (1169):
ABCB1, ABI1, ABL1, ABL2, ACIN1, ACTN1, ACTN2, ACVR1, ACVR1B, ADAR, AGTPBP1, AIRE, AJUBA, AKAP1, AKAP17A, AKAP8, AKT1, AKT3, ALK, ALYREF, AMPH, ANKRD28, ANKRD40, ANKZF1, AP1B1,
AP2A1, AP2A2, AP2B1, APC, APLF, APTX, ARAF, ARFGEF1, ARFGEF2, ARHGDIA, ARHGEF7, ARID1B, ARK2C, ARRB1, ARRB2, ASAP1, ASAP2, ASB14, ASB17, ASB2, ASB3, ASH1L, ATF2, ATF7IP, ATM,
ATP5F1B, ATR, ATXN10, ATXN7, AURKA, AURKB, AXL, AZGP1, BAG1, BAHD1, BARD1, BAZ1B, BCAR1, BCL11A, BCL11B, BCL3, BCL6, BIN1, BIRC2, BIRC6, BLK, BLM, BLNK, BMI1, BMPR1A,
BMPR2, BMX, BRCA1, BRSK1, BRSK2, BSG, BTBD2, BTK, BTRC, BUB1, BUB3, BZW1, CAB39, CAMK1, CAMK1D, CAMK2B, CAMK2D, CAMK2G, CAMK4, CAMKK1, CAMKK2, CAND1, CAPN1, CAPN11, CAPN3,
CASS4, CASZ1, CBL, CBLB, CBLL1, CCAR1, CD19, CD2AP, CD33, CD3E, CD4, CD79A, CD79B, CD8A, CDC20, CDC40, CDC5L, CDC6, CDC7, CDK1, CDK12, CDK13, CDK15, CDK2, CDK20,
CDK3, CDK4, CDK6, CDK7, CDK9, CDKL2, CDKL3, CDKN2A, CDO1, CDX2, CELF1, CENPA, CENPB, CENPS, CENPT, CFTR, CHAF1B, CHD1L, CHD3, CHD4, CHD7, CHEK1, CHEK2, CHERP, CHTF18,
CHUK, CIRBP, CKAP5, CLK1, CLK2, CLTC, CMTR1, CNKSR1, CNKSR2, CNOT9, CNTN2, COL14A1, COP1, COPA, COPB1, COPG1, COPS2, CORO1C, CPSF7, CRK, CRKL, CSE1L, CSF1R, CSK, CSNK1A1,
CSNK1A1L, CSNK1D, CSNK1G2, CSNK2A1, CSNK2A2, CTCF, CTDP1, CTNNB1, CTNNBL1, CTNND1, CTNND2, CTTN, CTTNBP2, CUL1, CUL2, CUL3, CUL4A, CUL4B, CUL5, CUX1, CWC22, DAPK1, DAXX, DAZAP1, DBF4,
DBNL, DCLK2, DCUN1D1, DDB1, DDX1, DDX17, DDX18, DDX20, DDX21, DDX23, DDX39B, DDX3X, DDX3Y, DDX42, DDX46, DDX5, DGKI, DGKZ, DHX15, DHX36, DHX9, DIDO1, DIXDC1, DLX1, DMAP1,
DNMT1, DNMT3B, DOCK4, DTX3L, DVL1, DVL2, DYNC1H1, DYRK1A, DYRK1B, DYRK3, E2F1, ECT2, EDC4, EED, EEF2K, EGFR, EHD2, EHMT2, EIF1AX, EIF2AK2, EIF2AK4, EIF2S1, EIF3A, EIF3B, EIF3C,
EIF3E, EIF3I, EIF3K, EIF4A1, EIF4A3, EIF4B, EIF4G2, EIF4G3, EIF5A, EIF5A2, EIPR1, ELAVL1, ELAVL2, ELF4, ELOB, ELOC, ELP2, ENO1, ENO2, ENO3, EP400, EPAS1, EPHA1, EPHA2, EPHA4,
EPHA5, EPHA8, EPHB1, EPHB3, EPHB4, EPOR, EPS15, ERBB2, ERBB3, ERG, ESRP2, ETS1, ETS2, EWSR1, EZH2, FAAP24, FANCL, FANCM, FBXO6, FBXW11, FBXW7, FBXW8, FCGR1A, FCGR3A, FCRL3,
FER, FGD1, FGFR1, FGFR2, FGFR3, FGFR4, FGR, FHL1, FHL2, FHL3, FLG, FLG2, FLNA, FLNB, FLNC, FLOT1, FLRT3, FLT1, FLT3, FLT4, FMNL1, FMR1, FN1, FNBP1, FOXG1,
FOXH1, FOXO1, FOXO3, FOXO4, FOXP1, FSD1, FUBP1, FUBP3, FUS, FYB1, FYCO1, FYN, G3BP2, GAS7, GATA2, GATA3, GATA4, GCN1, GEMIN5, GLI1, GNB2, GNB5, GRAP, GRAP2, GRB2,
GRB7, GRK5, GRWD1, GSK3A, GSK3B, GTF3C2, H1-0, H1-1, H1-2, H1-3, H1-5, H2AC1, H2AC12, H2AC18, H2AC20, H2AC7, H2AX, H2AZ1, H2BC10, H2BC13, H2BC21, H3-3A, H3-4, H3C1, H3C13,
H4C16, HCFC1, HCK, HDAC6, HDLBP, HERC1, HERPUD1, HGS, HIC1, HIF1A, HIF3A, HINFP, HIPK1, HIPK2, HIPK3, HIRA, HLA-A, HLA-DRA, HLA-DRB1, HLA-DRB3, HLA-DRB4, HLA-DRB5, HLTF, HMBOX1, HMGB1,
HNRNPA0, HNRNPA1, HNRNPA2B1, HNRNPA3, HNRNPAB, HNRNPC, HNRNPCL1, HNRNPD, HNRNPDL, HNRNPF, HNRNPH1, HNRNPH2, HNRNPK, HNRNPL, HNRNPLL, HNRNPM, HNRNPR, HOXA9, HOXC8, HRNR, HSF1, HTATSF1, HTT, HUWE1, ICAM1,
IFNAR1, IFT25, IGF1R, IGF2BP3, IGSF8, IKBKB, IKBKE, IL3RA, IL7R, ILK, ING3, ING5, INO80, INPP5D, INPPL1, INSR, IPO7, IQGAP1, IRF1, IRF3, IRF5, IRF7, IRF8, ISG15, ITK,
ITSN1, ITSN2, IVNS1ABP, JADE1, JAK1, JAK2, JAK3, JUP, KANK4, KAT7, KBTBD7, KCNA2, KCND3, KDM1A, KDM2A, KDR, KHDRBS1, KHDRBS2, KHDRBS3, KHSRP, KIFAP3, KIT, KLF4, KLF5, KMT2E,
KPNA2, KPNA3, KPNB1, L3MBTL1, LASP1, LATS1, LATS2, LCK, LCP2, LGALS3BP, LIG1, LIG3, LIG4, LIMA1, LIMCH1, LIMD1, LIMS1, LIN28A, LIN28B, LMO4, LMO7, LONRF3, LPP, LRIG1, LRRK1,
LRRK2, LRSAM1, LTK, LYN, LZTR1, MALT1, MAP2K1, MAP2K2, MAP2K3, MAP2K5, MAP2K6, MAP3K1, MAP3K11, MAP3K14, MAP3K2, MAP3K3, MAP3K5, MAP3K7, MAP4K1, MAP4K2, MAPK1, MAPK10, MAPK12, MAPK13, MAPK14,
MAPK15, MAPK3, MAPK6, MAPK7, MAPK8, MAPK9, MAPKAPK2, MAPKAPK3, MAPKAPK5, MAPRE1, MAPRE2, MARK2, MATR3, MAX, MBNL1, MCM2, MCM4, MCM5, MCM6, MCM7, MCPH1, MCRS1, MDC1, MDM4, MECOM,
MEIS1, MELK, MERTK, MET, MEX3B, MIDEAS, MKI67, MKNK2, MKRN3, MLKL, MLX, MLXIP, MLXIPL, MMS19, MNAT1, MNDA, MNT, MPP3, MSI2, MST1R, MTA1, MTA2, MTOR, MTPN, MTREX,
MXD1, MXD4, MYBBP1A, MYBL2, MYC, MYF6, MYL12A, MYL12B, MYL6, MYLK, MYO1E, MYO1F, MYO7A, MYOD1, MYOG, N4BP2, NACC2, NBN, NCAPD2, NCAPG, NCBP1, NCK1, NCK2, NCOA1, NCOA3,
NCOR1, NEBL, NEDD8, NEDD9, NEK1, NEK6, NELFE, NF1, NFIC, NFKB1, NFKB2, NFKBIB, NFKBIE, NFYB, NFYC, NHEJ1, NIPBL, NKRF, NKX2-5, NKX3-2, NLK, NOMO1, NOMO2, NONO, NOTCH1,
NOTCH3, NOTCH4, NSD2, NSFL1C, NTPCR, NTRK1, NTRK2, NTRK3, NUAK1, NUAK2, NUCLEOLIN, NUFIP1, NUP155, NUP214, NUP37, NUP43, NXF1, ORC1, ORC4, OSTF1, OTUB1, OTUD7A, PA2G4, PAAF1, PABPC1,
PABPC4, PACSIN1, PACSIN2, PACSIN3, PAFAH1B1, PAK1, PAK2, PAK5, PAK6, PAN2, PARP1, PARP12, PASK, PATZ1, PAX5, PAX6, PAX8, PAXIP1, PBK, PCBP1, PCBP2, PCBP3, PCGF2, PDGFRA, PDGFRB,
PDPK1, PDS5A, PHB1, PHB2, PHC2, PHF14, PIAS3, PIAS4, PIK3CA, PIK3CB, PIK3R1, PIK3R2, PIK3R3, PINX1, PIR, PJA2, PKM, PKMYT1, PKP3, PLCG1, PLEC, PLEKHF2, PLK1, PLRG1, PLS3,
PML, PNKP, POLDIP3, POLL, POLR2G, POLR2H, POT1, POU1F1, POU5F1, PPIE, PPP1R10, PPP1R12A, PPP1R13L, PPP1R8, PPP2R1A, PPP2R1B, PPP2R2B, PPP2R5E, PRKAA1, PRKAA2, PRKACA, PRKACB, PRKAR1A, PRKAR1B, PRKAR2A,
PRKCA, PRKCB, PRKCD, PRKCE, PRKCH, PRKCI, PRKCQ, PRKCZ, PRKD1, PRKD2, PRKD3, PRKDC, PRKG1, PRKG2, PRKN, PRKX, PRMT2, PRMT3, PRP4K, PRPF19, PRPF4, PSG2, PSG9, PSMC1, PSMC2,
PSMC3, PSMC3IP, PSMC4, PSMC5, PSMC6, PSMD1, PSMD10, PSMD11, PSMD2, PSMD3, PSMD6, PSPC1, PTBP1, PTBP2, PTK2, PTK2B, PTK6, PTPN11, PTPN6, PTPRB, PTPRG, PTPRJ, PTPRK, PTPRO, PUF60,
PXN, QKI, RABGEF1, RACK1, RAD23A, RAD23B, RAD51, RADIL, RAF1, RAI14, RALY, RALYL, RAPGEF2, RAPSN, RASA1, RASGRP1, RAVER1, RBBP4, RBBP6, RBBP7, RBFOX1, RBFOX2, RBM10, RBM14, RBM15,
RBM17, RBM22, RBM25, RBM26, RBM27, RBM3, RBM39, RBM4, RBM41, RBM42, RBM48, RBM7, RBM8A, RBMX, RBMY1F, RBPJ, RBPMS, RBPMS2, RBX1, RCHY1, RCOR1, REL, RELA, RELB, REPS2,
REST, RET, RFC1, RFC2, RFC3, RFC4, RFC5, RFWD3, RFX1, RIF1, RIGI, RIOK1, RIOK3, RIPK1, RIPK2, RIPK3, RMND5B, RNF11, RNF111, RNF126, RNF139, RNF146, RNF168, RNF185, RNF2,
RNF20, RNF7, RNF8, RNPS1, ROS1, RPA1, RPA2, RPA3, RPA4, RPH3AL, RPL23A, RPL24, RPL8, RPS11, RPS23, RPS24, RPS27A, RPS28, RPS3, RPS6KA1, RPS6KA2, RPS6KA3, RPS6KA5, RPS6KB1, RPS6KC1,
RSPH14, RUNX1, RUNX2, RUNX3, RUVBL1, RUVBL2, RYK, S100A11, S100A6, S100A8, S100B, SAFB, SAMHD1, SART3, SASH3, SCAF11, SCAF4, SCML2, SCYL2, SDF4, SEC13, SEH1L, SF1, SF3A1, SF3A2,
SF3B1, SF3B3, SF3B4, SF3B6, SFPQ, SGK1, SH2B2, SH2B3, SH2D4A, SH3BP2, SH3GL1, SH3GL2, SH3GL3, SH3GLB1, SH3KBP1, SH3PXD2A, SHANK2, SHB, SHC1, SIX3, SKP1, SLA, SLA2, SLAMF6, SMAD1,
SMAD2, SMAD3, SMAD4, SMAD5, SMAD6, SMAD7, SMAD9, SMARCA2, SMARCA5, SMARCAD1, SMARCAL1, SMARCC1, SMARCC2, SMARCD1, SMG1, SNCAIP, SNIP1, SNRNP200, SNRNP40, SNRNP70, SNRPA, SNX18, SOCS1, SORBS1, SORBS2,
SORBS3, SOS1, SP1, SPI1, SPTA1, SPTAN1, SPTB, SPTBN1, SQSTM1, SRBD1, SRC, SRCAP, SREBF1, SREBF2, SREK1, SRPK1, SRPK2, SRPK3, SRSF1, SRSF10, SRSF11, SRSF2, SRSF3, SRSF4, SRSF5,
SRSF6, SRSF7, SRSF9, SSB, SSBP1, STAP1, STAP2, STAT1, STAT3, STAT5A, STAT5B, STAT6, STK16, STK25, STK33, STK35, STK38, STK38L, STK4, STOM, STRAP, STUB1, SUGP1, SUMO1, SUMO2,
SUMO3, SUMO4, SUZ12, SYK, SYMPK, SYNCRIP, TAB2, TAB3, TAF15, TAF9, TAGLN2, TAL1, TAOK2, TARDBP, TBK1, TBL1X, TBL1XR1, TBP, TCF4, TDP2, TEK, TERF1, TERF2IP, TES, TEX10,
TFDP1, TFE3, TGFB1I1, TGFBR1, TGFBR2, TGM2, THOC6, TIAL1, TJP1, TLE1, TNIK, TNK2, TNNC1, TNPO3, TNS3, TNS4, TOLLIP, TONSL, TOPORS, TP53, TP53BP1, TP63, TP73, TRA2A, TRA2B,
TRAF2, TRAF3, TRAF4, TRAF5, TRAF6, TRAFD1, TRIM21, TRIM28, TRIM33, TRIM37, TRIM46, TRIM5, TRIM55, TRIM63, TRIM8, TRIP12, TRIP6, TRPV1, TSSK2, TSSK3, TTC3, TTF1, TTF2, TTI1, TTI2,
TTK, TTN, TXNL1, TYK2, TYRO3, U2AF1, U2AF2, U2SURP, UBA52, UBASH3A, UBASH3B, UBB, UBD, UBE2K, UBL4A, UBXN7, UHRF2, UNC119, UPF2, UPF3A, UPF3B, USP14, USP16, USP20, USP32,
USP33, USP45, USP9X, VAV1, VAV2, VAV3, VCAM1, VCP, VHL, WAPL, WDCP, WDHD1, WDR1, WDR17, WDR3, WDR33, WDR62, WDR77, WDR82, WEE1, WNK1, WRAP73, WRN, WTIP, XIAP,
XPO1, XPO5, XRCC1, XRCC4, YARS1, YBX1, YBX3, YES1, YY1, ZAP70, ZBTB1, ZBTB11, ZBTB16, ZBTB25, ZBTB44, ZC3H13, ZDHHC17, ZEB1, ZEB2, ZFAND5, ZFPM2, ZFR, ZHX1, ZHX2, ZHX3,
ZMAT2, ZMIZ1, ZMYM2, ZMYND11, ZNF107, ZNF16, ZNF197, ZNF33B, ZNF384, ZNF385A, ZNF423, ZNF512B, ZNF521, ZNF638, ZNF8, ZNF827, ZRANB2, ZRSR2, ZYX
